microRNA set: TRIM27
Species: Homo sapiens
Database: miEAA, NPInter precursor

microRNAs (2):
hsa-mir-1260b, hsa-mir-421
